# DNA polymerase binding (GO:0070182)

Organism: Caenorhabditis elegans
Source: WormEnrichr library Coexpression Predicted GO Molecular Function 2018
Set type: genes predicted for the term from their co-expression with genes already linked to it

Genes (60):
fcd-2, pold-1, cyk-4, unc-59, lin-35, athp-2, ctr-9, mre-11, tim-1, hira-1, teg-4, zen-4, atm-1, dscc-1, polq-1, cdl-1, ani-1, npp-10, apc-1, mcm-10, rpb-2, mes-4, pole-1, dcr-1, brc-1,
act-2, lin-54, rcq-5, smgl-2, bub-3, apc-17, scc-3, drh-3, sftb-1, lin-53, nfi-1, cep-1, plk-1, pola-1, mog-1, chk-1, cdk-1, mtr-4, pig-1, drsh-1, cku-70, scc-1, icp-1, rnh-2, sin-3,
ythc-2, rfc-3, bmk-1, eri-1, thoc-2, cyb-1, lex-1, vrk-1, him-1, rad-50
